Organism: Xenopus tropicalis
Source: Gene Ontology annotations
Aspect: molecular function
Evidence codes: IBA biological aspect of ancestor; IEA electronic annotation; ISS sequence or structural similarity

Genes annotated directly (1):
- ass1: enables, IEA; ISS; IBA

GO term: argininosuccinate synthase activity
Catalysis of the reaction: ATP + L-citrulline + L-aspartate = AMP + diphosphate + (N(omega)-L-arginino)succinate.
Identifier: GO:0004055
Parent terms: is a ligase activity, forming carbon-nitrogen bonds
